NXPE3 (Homo sapiens): relations recorded in curated interaction databases

NXPE3 interacts with APP (BioGRID) [PMID 21832049]; ATP1B4 (BioGRID) [PMID 26186194]; BRICD5 (BioGRID) [PMID 33961781]; C1QTNF7 (BioGRID) [PMID 33961781]; C1orf54 (BioGRID) [PMID 33961781]; CHRNB2 (BioGRID) [PMID 33961781]; CHRNE (BioGRID) [PMID 33961781]; CLEC12B (BioGRID) [PMID 33961781]; CLEC2D (IntAct/BioGRID) [PMID 28514442, 33961781]; CRP (IntAct/BioGRID) [PMID 28514442, 33961781]; CST9L (BioGRID) [PMID 33961781]; CYB5R3 (IntAct/BioGRID) [PMID 32296183]; EDDM3B (BioGRID) [PMID 33961781]; ERVFRD-1 (IntAct/BioGRID) [PMID 32296183]; FAM209A (IntAct/BioGRID) [PMID 32296183]; GALNT10 (BioGRID) [PMID 33961781]; GOLM2 (BioGRID) [PMID 32296183]; GPIHBP1 (BioGRID) [PMID 33961781]; HFE (BioGRID) [PMID 33961781]; HLA-DRA (BioGRID) [PMID 33961781]; HTR3B (BioGRID) [PMID 33961781]; IGFL3 (BioGRID) [PMID 33961781]; LCN6 (BioGRID) [PMID 33961781]; MPPE1 (IntAct/BioGRID) [PMID 28514442, 33961781]; MRM1 (IntAct/BioGRID) [PMID 32296183].
NXPE3 interacts with OS9 (BioGRID) [PMID 33961781]; PCDHGA5 (IntAct/BioGRID) [PMID 28514442]; PCDHGC5 (BioGRID) [PMID 33961781]; PDGFRA (BioGRID) [PMID 33961781]; RIGI (BioGRID) [PMID 32513696]; SCGB2A1 (BioGRID) [PMID 33961781]; SCGB2A2 (IntAct/BioGRID) [PMID 28514442, 33961781]; SYT12 (IntAct/BioGRID) [PMID 28514442, 33961781]; TCTN2 (IntAct/BioGRID) [PMID 28514442, 33961781]; TGOLN2 (BioGRID) [PMID 35696571]; TRIM25 (BioGRID) [PMID 29117863]; VIRMA (BioGRID) [PMID 29507755].